# olfactory nerve maturation

Organism: Homo sapiens
Source: Gene Ontology annotations
Aspect: biological process
Evidence codes: ISS sequence or structural similarity

A developmental process, independent of morphogenetic (shape) change, that is required for the olfactory nerve to attain its fully functional state. The olfactory nerve is a collection of sensory nerve rootlets that extend down from the olfactory bulb to the olfactory mucosa of the upper parts of the nasal cavity. This nerve conducts odor information to the brainstem.

Genes annotated directly (2):
- CNGB1 (cyclic nucleotide gated channel subunit beta 1): acts upstream of, ISS
- SLC24A4 (solute carrier family 24 member 4): acts upstream of, ISS

Identifier: GO:0021630
Synonyms: CN I maturation
Parent terms: is a cranial nerve maturation; part of olfactory nerve development
